positive regulation of T-helper 2 cell cytokine production
Canis lupus familiaris, Gene Ontology annotations

Any process that activates or increases the frequency, rate or extent of T-helper 2 cell cytokine production.

Identifier: GO:2000553
Synonyms: positive regulation of Th2 cell cytokine production
Parent terms: is a positive regulation of T cell cytokine production; is a positive regulation of type 2 immune response; is a regulation of T-helper 2 cell cytokine production
Regulates: positively regulates T-helper 2 cell cytokine production
Aspect: biological process
Evidence codes: IEA electronic annotation

Genes annotated directly (3):
- PRKCZ (protein kinase C zeta): involved in, IEA
- RSAD2 (radical S-adenosyl methionine domain containing 2): involved in, IEA
- DENND1B (DENN domain containing 1B): involved in, IEA
